Organism: Homo sapiens
Source: miEAA, miRTarBase mature

microRNAs (4):
hsa-miR-192-5p, hsa-miR-20a-5p, hsa-miR-215-5p, hsa-miR-218-5p

microRNA set: MRPL13
